White sponge nevus
Homo sapiens, Orphanet rare diseases and associated genes

White sponge nevus (WSN) is a rare and autosomal dominant genetic disease in which the oral mucosa is white or greyish, thickened, folded, and spongy. The onset is early in life, and both sexes are affected equally. Other common sites include the tongue, floor of the mouth, and alveolar mucosa.

Identifier: ORPHA:171723
Parent terms: is a Rare genetic nevus; is a Rare nevus

Associated genes (2):
- KRT4 (keratin 4): disease-causing germline mutation(s), PMID:10652003 PMID:12828738 PMID:23182699
- KRT13 (keratin 13): disease-causing germline mutation(s), PMID:7493031 PMID:10561721 PMID:11379896
